Organism: Mus musculus
Source: Enrichr library Allen Brain Atlas
Set type: genes expressed above or below the brain average in a brain structure
Resource: http://www.brain-map.org/

Up-regulated or higher (301):
Acsl5, Adarb2, Adcy5, Agbl2, Agrp, Aicda, Alcam, Aldh4a1, Amigo1, Angptl7, Ankrd34b, Anks4b, Hap1, Apoa1, Arhgap27, Arhgap42, Arl10, Armc10, Ascl1, Atg9b, Atp11b, Baiap3, Barhl2, Bcl11b, C11ORF85,
C12ORF60, C17ORF80, C19ORF24, C1ORF146, C1qtnf3, C20ORF141, C20ORF194, C6ORF15, C7ORF43, Cabyr, Cacna2d2, Cadm1, Cpb1, Cartpt, Cbr4, Ccdc180, Ccdc27, Ccdc6, Ccnk, Cct7, Cdh8, Cebpe, Cecr2, Cep55, Chat,
Chrna2, Chst7, Clpb, Cnga4, Cnn2, Cnr1, Col11a1, Col18a1, Col6a1, Coq8b, Creb1, Csmd3, Csrnp3, Ctxn1, Cwh43, Cyp24a1, Dcx, Ddx17, Dlk1, Dnajc17, Drc4, Dusp10, Dync1li1, Dync2h1, Dync2li1,
Dynlt5, Ect2, Eef1b2, Eif2a, Eif2ak2, Elfn1, Elmo1, Epm2aip1, Eppin, Eps8l2, Erg, Etfb, Evpl, Exoc3, Fam50a, Fbp2, Fgf6, Fhl1, Frat1, Frmpd2, Fxyd6, Gabrg1, Gabrg3, Gad1, Gad2,
Gbx1, Gdpd3, Glod5, Glra2, Glt6d1, Gnai2, Gnb3, Gnl3l, Gnrh1, Gpc3, Gpr149, Gpr17, Gpr6, Gpr65, Gpr83, Gpr88, Gprin3, Grik1, Grm7, Ngb, Guf1, Herc6, Hoxa10, Hoxa3, Hoxc12,
Hoxd10, Hpse2, Htr1a, Htr4, Idua, Igbp1, Insrr, Insyn2a, Ipo9, Isg20, Isoc1, Itih3, Jam3, Kcnj2, Kcnk16, Kctd20, KIAA1024L, Kiss1r, Klhl7, Lancl3, Lbx1, Leo1, Lfng, Lhx6, Lhx9,
Lmo7, LOC728392, Lpar5, Lrrc38, Ly6h, Lypd6, Magel2, Mark4, Mchr1, Mdc1, Mesd, Mest, Mid2, Mmachc, Mnt, Mrgpre, Mrps11, Mttp, Myd88, Myo1h, Mzf1, Ncam1, Nckipsd, Ndn, Necab1,
Ngfr, Nherf1, Nnat, Npb, Nprl3, Nrp2, Nrsn2, Ntrk1, Nts, Odf1, Or1m1, Or2v2, Or4m1, Or5i1, Osbpl9, Oxt, P3h3, Parp8, Patl2, Pcdhac1, Pdgfra, Pecr, Peg10, Penk, Pgrmc1,
Pilra, Pla2g4f, Plk5, Pnoc, Postn, Prpf38b, Prpf40b, Ptp4a3, Ptprh, Qpctl, Rab3b, Rab44, Rab4b, Rabif, Ralyl, Rassf8, Rftn1, Rfxank, Rgs9, Rhbdl3, Rhbg, Rimklb, Ripor2, Rit2, Rps21,
Rxfp3, S100pbp, Sar1a, Scarb2, Scn3a, Serpinb2, Serpinb9, Sertad4, Sgcd, Sh2d7, Six3, Slc10a4, Slc18a3, Slc22a15, Slc32a1, Slc45a2, Slc6a1, Smc2, Snx33, Sox2, Spag11b, Spata18, Spcs2, Ssbp4, Sulf2,
Synpo2l, Syt4, Tac1, Tacr3, Tas1r3, Tdrd7, Tex22, Tgds, Th, Tiam2, Tifa, Tktl1, Tll2, Tm4sf20, Tmbim4, Tmeff2, Tmem89, Tmpo, Tpo, Tril, Trp53bp1, Trp73, Trpc4, Tshz2, Ube2z,
Unc5d, Unc79, Urgcp, Usp11, Usp37, Vapb, Vav1, Vip, Vpreb3, Vwa5a, Wbp1, Wdr6, Wfdc9, Wnt7a, Wsb1, Xpo1, Rad51, Ythdc1, Zbtb20, Zcchc12, Zdbf2, Zic1, Zkscan14, Zmym3, Zscan20,
Zswim5

Down-regulated or lower (300):
Abcb6, Abcc1, Acox2, Adamtsl4, Adipor1, Aff1, Agmat, Ahdc1, Alkbh2, Ampd1, Ankrd29, Ankrd33, Ankrd9, Ap3s2, Ap4b1, Areg, Armc7, Artn, Tat, Atp2a3, Atp4a, B3gnt4, Bcl2l13, Bfar, Bpifb1,
Bud23, C14ORF105, C15ORF48, C17ORF64, C1ORF159, C1ORF194, C1ORF74, C1qbp, C1ql4, C1ra, C5ORF22, C7ORF55, C9ORF114, C9ORF156, Cabp2, Calu, Cars1, Casp14, Ccdc102a, Ccdc182, Ccdc22, Ccdc33, Ccdc8, Cd40, Cd70,
Cdc45, Cdcp2, Cela2a, Chchd5, Ciapin1, Clcnka, Cldn16, Cndp2, Coasy, Commd5, Commd9, Cript, Crlf1, Crtam, Csad, Csrnp1, Csrp3, Cul9, Cyb5r4, Dapl1, Daxx, Dazap2, Dcaf6, Ddx20, Ddx51,
Ddx56, Dhx37, Dnaaf10, Dnai1, Dnajb14, Dock7, Dock8, Drg2, Dsn1, Dtx2, Dtx3l, Ecm1, Emilin2, Entr1, Eppk1, Evc2, Fam78a, Fbxo30, Fbxo43, Fibin, Filip1l, Flnc, Fnip2, Foxo4, Foxr2,
Galk2, Gas2, Gcdh, Gimap1-gimap5, Gle1, Gnat1, Gnb5, Gng3, Gorab, Gpr132, Gpr183, Gtpbp3, Hddc2, Hlcs, Hnf1b, Hoxd12, Hps6, Icam4, Idi1, Ifi204, Ifi35, Ifng, Igfbp1, Il12a, Il12rb1,
Ism1, Itgb6, Itih1, Itih4, Jakmip2, Kcna10, Kcnk1, Kctd18, Kdm4c, KIAA1407, Kif26b, Krt31, Larp6, Lcat, Lgals4, Lig3, Lin54, Lrg1, Lrrc32, Lrrn4cl, Lsg1, Luzp2, Mapkapk3, Marchf10, Mcm9,
Med22, Metrnl, Mgst3, Mlec, Mlycd, Mme, Mon1a, Mrpl18, Mrpl55, Mrps18b, Mrps24, Mtpap, Mybphl, Myo5c, Naa20, Naaladl1, Nkpd1, Nlrp6, Nmnat1, Npl, Nr6a1, Nsrp1, Nudt12, Nup37, Nvl,
Or4d6, Or6a2, OR7C2, Orai1, Orc6, Osgepl1, Parp16, Pax5, Pdcd2, Pde6b, Pde6c, Pin1, Plaa, Plekho1, Plk1, Pms2, Pofut1, Rbp7, Ppp4r3b, Prdx4, Prmt7, Psd4, Psmd10, Pstpip1, Ptgir,
Ptpn22, Pus7l, Pxmp4, Pxn, Qrfpr, Rabl3, Rap1gap2, Rbks, Rbm38, Rbmx, Rbpms2, Rfx7, Rgp1, Rgs18, Rgs6, Rhov, Rp1, Rpl27, Rps6ka6, Rxfp4, Rxrb, S100a1, S1pr4, Sack1f, Sall2,
Samd15, Scel, Sftpd, Sh3bgrl2, SI, Slc13a4, Slc16a1, Slc22a12, Slc22a16, Slc25a20, Slc28a2, Slc36a3, Slc4a1, Snf8, Snrpb2, Sord, Spam1, Spdya, Stab2, Stap2, Stard13, Stat5a, Stil, Sun3, Svil,
Tab3, Tas1r2, Tbc1d22a, Tbx22, Tcf19, Tcf23, Tecrl, Tgif2, Timm17b, Tlx3, Tmem106a, Tmem208, Tmem217, Tmem60, Tmem62, Tmem87a, Tmigd1, Tnks2, Tomm22, Trim38, Trnau1ap, Ttf2, Tubal3, Txnl4a, Uba3,
Ube2b, Ube2r2, UGT1A4, Umod, Urb2, Vdr, Vnn1, Vps18, Vsig1, Wars2, Wdr31, Wdr70, Yipf6, Yod1, Zc3h8, Zfat, Zfp112, Zfp2, Zfp217, Zfp322a, Zfp526, Zfp638, Zkscan3, Zkscan6, ZNF184

Gene list: intermediate stratum of DgSe
